Organism: Rattus norvegicus
Source: Rat Genome Database disease ontology annotations
Evidence codes: ISO sequence orthology; ISS sequence or structural similarity

Genes annotated directly (6):
- Ttn (titin): ISO from ClinVar PMID:23861362
- Tnnt2 (troponin T2, cardiac type): ISO from CTD; ISO from OMIM; ISO from ClinVar PMID:10525521; 1 more
- Ankrd1 (ankyrin repeat domain 1): ISO from ClinVar PMID:19608031
- Myh6 (myosin heavy chain 6): ISO from ClinVar
- Nebl (nebulette): ISO from ClinVar
- Jph2 (junctophilin 2): ISO from ClinVar

Disease: hypertrophic cardiomyopathy 2
A familial hypertrophic cardiomyopathy that has material basis in heterozygous mutation in the cardiac troponin-T2 gene (TNNT2).
Identifier: DOID:0110308
Synonyms: cardiomyopathy familial hypertrophic 2; CMH2
Parent terms: is a familial hypertrophic cardiomyopathy
